# WP_MFAP5_MEDIATED_OVARIAN_CANCER_CELL_MOTILITY_AND_INVASIVENESS

Organism: Homo sapiens
Source: MSigDB 2026.2.Hs, WikiPathways

MFAP5 mediated ovarian cancer cell motility and invasiveness

Members (13):
- PLCG1 (phospholipase C gamma 1)
- MAPK1 (mitogen-activated protein kinase 1)
- PTK2 (protein tyrosine kinase 2)
- PRKCQ (protein kinase C theta)
- MFAP5 (microfibril associated protein 5)
- JUN (Jun proto-oncogene, AP-1 transcription factor subunit)
- TNNC1 (troponin C1, slow skeletal and cardiac type)
- CREB1 (cAMP responsive element binding protein 1)
- RYR3 (ryanodine receptor 3)
- ITGAV (integrin subunit alpha V)
- ITPR3 (inositol 1,4,5-trisphosphate receptor type 3)
- ITGB3 (integrin subunit beta 3)
- MAPK3 (mitogen-activated protein kinase 3)

Exact source: WP3301
